Organism: Homo sapiens
Source: Human Protein Atlas (part 4 of 8)

Genes, continued:
- PRKRA: (potential, p 1.29e-6)
- TRAPPC13: (potential, p 2.99e-7)
- SLC43A2: (potential, p 1.52e-6)
- MYO5A: (potential, p 1.14e-4)
- ZNF441: (potential, p 9.09e-4)
- ECHS1 (enoyl-CoA hydratase, short chain 1): (potential, p 2.89e-5)
- TOP2B (DNA topoisomerase II beta): (potential, p 2.56e-5)
- CRY2: (validated, p 2.30e-9)
- ZNF275: (potential, p 9.81e-4)
- BRAF: (validated, p 1.04e-4)
- PPM1A: (validated, p 1.12e-9)
- ARL6IP1: (potential, p 2.93e-7)
- TADA2B: (validated, p 4.18e-8)
- IFNGR2: (potential, p 9.15e-4)
- SCN4B: (validated, p 9.91e-8)
- FAM50B: (potential, p 8.10e-9)
- H4C14: (potential, p 1.11e-7)
- GDAP2: (potential, p 7.65e-5)
- ABHD5: (potential, p 1.11e-4)
- ECRG4: (validated, p 5.13e-7)
- CRAT: (potential, p 9.16e-7)
- BCDIN3D: (potential, p 6.22e-5)
- KLHL12: (potential, p 5.48e-4)
- ACSM5: (potential, p 3.88e-6)
- H6PD: (potential, p 1.80e-4)
- MINDY2 (MINDY lysine 48 deubiquitinase 2): (potential, p 3.22e-6)
- MXI1: (potential, p 2.69e-7)
- DYRK1A: (validated, p 4.07e-4)
- CRYBG3: (potential, p 7.63e-5)
- ZNF543: (validated, p 3.54e-6)
- WDR24: (potential, p 3.43e-4)
- GSN: (validated, p 1.66e-7)
- ENSG00000273047: (potential, p 3.85e-4)
- APH1B: (potential, p 6.67e-8)
- DDX19A: (potential, p 3.55e-6)
- TRIP12: (potential, p 3.13e-5)
- ZEB1: (validated, p 1.51e-5)
- FRY: (validated, p 4.05e-6)
- NDUFS3: (potential, p 9.43e-5)
- P4HB: (potential, p 5.44e-4)
- OCRL: (potential, p 1.14e-5)
- REPS1: (potential, p 2.50e-4)
- FAM171A1: (potential, p 8.93e-4)
- ZNF773: (validated, p 2.58e-6)
- RIN2: (validated, p 3.13e-8)
- DNAJB1: (potential, p 2.95e-5)
- TVP23B: (potential, p 1.04e-5)
- WDR19 (WD repeat domain 19): (potential, p 4.10e-7)
- TMEM170B: (potential, p 1.17e-4)
- AOPEP: (validated, p 2.94e-7)
- AGPAT3: (potential, p 2.42e-7)
- EHD4: (potential, p 3.95e-8)
- TNFRSF11B: (potential, p 4.87e-5)
- ARHGEF37: (validated, p 6.23e-7)
- SLC16A4: (validated, p 4.88e-7)
- EPS8L2: (potential, p 1.76e-6)
- MTFR1 (mitochondrial fission regulator 1): (potential, p 1.27e-7)
- CTTNBP2: (potential, p 9.94e-4)
- LRRC19: (validated, p 2.84e-9)
- TRAM1: (potential, p 1.83e-4)
- RAD1: (potential, p 5.86e-4)
- PINX1: (potential, p 1.49e-4)
- FEM1A: (potential, p 9.72e-7)
- SEPHS1: (potential, p 1.05e-6)
- PBRM1: (potential, p 2.75e-5)
- PTGR3: (validated, p 3.82e-6)
- PCLO: (potential, p 1.16e-4)
- GRM8: (potential, p 5.27e-4)
- TET2: (potential, p 1.04e-4)
- TOM1: (potential, p 6.20e-5)
- AGXT2: (potential, p 1.41e-8)
- SLC16A2 (solute carrier family 16 member 2): (potential, p 4.27e-5)
- SOAT1: (potential, p 3.14e-4)
- GPR137B: (potential, p 3.72e-6)
- RPL4: (potential, p 4.24e-7)
- TRIM34: (potential, p 1.31e-4)
- TST: (potential, p 7.23e-4)
- STXBP4: (potential, p 1.33e-4)
- ZFC3H1: (potential, p 3.27e-4)
- WAPL: (potential, p 3.30e-6)
- KCNJ16: (potential, p 6.16e-7)
- MED22: (validated, p 3.07e-6)
- ZNF79: (potential, p 8.29e-7)
- ITGA7: (potential, p 9.29e-4)
- LIFR: (validated, p 4.76e-9)
- KCNQ1: (potential, p 9.37e-5)
- SMC2: (potential, p 6.85e-7)
- NMD3: (potential, p 1.29e-6)
- NRROS: (potential, p 2.74e-4)
- FXYD6 (FXYD domain containing ion transport regulator 6): (potential, p 2.39e-5)
- CPNE2 (copine 2): (potential, p 6.23e-6)
- PCDHB10: (potential, p 7.59e-5)
- ANAPC1: (potential, p 6.68e-4)
- PDK1: (potential, p 1.02e-6)
- ZBTB11: (potential, p 7.56e-6)
- CDKL5 (cyclin dependent kinase like 5): (potential, p 2.18e-6)
- ENG: (validated, p 2.31e-7)
- DAZAP2: (potential, p 1.12e-9)
- ABLIM3: (potential, p 1.66e-5)
- TTC1 (tetratricopeptide repeat domain 1): (potential, p 5.12e-8)
- RAPGEF4 (Rap guanine nucleotide exchange factor 4): (validated, p 1.75e-9)
- SLC6A19 (solute carrier family 6 member 19): (validated, p 5.90e-9)
- ELK3: (potential, p 1.31e-4)
- ENSG00000283782: (validated, p 7.95e-6)
- KIF1B: (validated, p 1.18e-7)
- BTBD10: (potential, p 8.26e-6)
- PIP4P1: (potential, p 3.37e-5)
- DPEP1: (potential, p 7.23e-5)
- WDR48: (potential, p 3.42e-6)
- SCOC: (validated, p 6.05e-7)
- TOGARAM1: (validated, p 2.10e-6)
- CCT6B: (potential, p 3.37e-8)
- HNF4A: (potential, p 5.97e-7)
- OCIAD1: (validated, p 2.56e-6)
- PEAR1 (platelet endothelial aggregation receptor 1): (validated, p 5.88e-6)
- GCNT4: (potential, p 3.52e-7)
- NEMP2: (potential, p 2.64e-5)
- STX7: (potential, p 1.82e-10)
- B2M: (potential, p 2.28e-4)
- SH3GLB2: (potential, p 2.67e-5)
- JCAD (junctional cadherin 5 associated): (validated, p 1.56e-4)
- NOP9: (validated, p 2.99e-6)
- LMBRD2: (potential, p 3.58e-6)
- RC3H2: (potential, p 3.68e-6)
- FYTTD1: (potential, p 2.92e-5)
- AP4S1: (potential, p 3.69e-5)
- SIPA1L1: (potential, p 5.04e-8)
- GCN1: (potential, p 3.88e-4)
- BEX5: (validated, p 2.48e-5)
- DOP1B: (potential, p 1.60e-4)
- BCORL1: (potential, p 7.26e-5)
- MED29: (potential, p 8.38e-7)
- CREB3L3: (potential, p 4.90e-4)
- GLRX5 (glutaredoxin 5): (potential, p 8.73e-7)
- MYO5C: (validated, p 2.54e-5)
- SOSTDC1: (potential, p 1.13e-5)
- NFIA: (validated, p 6.36e-8)
- DCTN2: (potential, p 6.05e-5)
- MIA2: (validated, p 1.68e-8)
- ZCCHC10: (potential, p 2.08e-5)
- ACSS3: (validated, p 3.37e-10)
- DDX50: (potential, p 4.92e-5)
- SLC25A24: (potential, p 6.81e-8)
- PCDHB15: (validated, p 2.45e-5)
- MAEA: (potential, p 4.00e-6)
- PIP5K1B: (validated, p 3.88e-6)
- SPTY2D1: (validated, p 1.18e-6)
- ROBO4 (roundabout guidance receptor 4): (validated, p 3.30e-8)
- ANXA11: (potential, p 3.92e-5)
- LIN54: (validated, p 2.26e-8)
- GSPT1 (G1 to S phase transition 1): (potential, p 1.07e-5)
- STAT3: (potential, p 1.54e-4)
- FARP1: (potential, p 1.47e-5)
- FAM221A: (potential, p 1.00e-4)
- EXOC3L1: (validated, p 2.66e-8)
- KRAS: (potential, p 1.57e-6)
- DHRS12 (dehydrogenase/reductase 12): (potential, p 8.05e-10)
- TMEM59: (validated, p 1.07e-8)
- FCGRT: (potential, p 1.19e-8)
- ZNF274 (zinc finger protein 274): (validated, p 1.52e-4)
- BCAR3: (potential, p 8.81e-8)
- NET1: (potential, p 2.20e-5)
- PTPN21: (potential, p 1.11e-6)
- TRIM2: (validated, p 1.59e-9)
- DENND4A: (validated, p 5.07e-4)
- CDC23: (potential, p 6.24e-8)
- GPN1 (GPN-loop GTPase 1): (potential, p 6.51e-5)
- VEPH1: (potential, p 1.04e-6)
- PCSK6: (potential, p 3.55e-4)
- PRR14L: (potential, p 1.80e-5)
- SCD5: (potential, p 2.16e-6)
- MARCKS (myristoylated alanine rich protein kinase C substrate): (potential, p 3.38e-4)
- BNIP3: (potential, p 8.69e-7)
- ALKAL2: (potential, p 7.94e-5)
- ATE1: (validated, p 4.80e-8)
- THAP11: (potential, p 1.10e-4)
- SMAP1: (potential, p 1.87e-5)
- SEMA5B: (potential, p 1.80e-5)
- ARHGEF3: (potential, p 3.16e-7)
- ZSCAN31: (validated, p 1.10e-5)
- ATP11B: (potential, p 1.16e-4)
- CRY1: (potential, p 6.75e-5)
- HPGDS: (potential, p 6.35e-4)
- ANGPT1: (validated, p 6.83e-6)
- HMGCS2: (potential, p 2.03e-7)
- PIGO: (validated, p 1.38e-9)
- PTGER3: (validated, p 3.54e-5)
- AP3D1: (potential, p 8.34e-5)
- SKI: (validated, p 1.54e-5)
- ZNF737: (potential, p 6.13e-5)
- SUOX (sulfite oxidase): (potential, p 1.05e-4)
- FBXO10: (potential, p 4.81e-4)
- BEX2: (potential, p 2.98e-7)
- YPEL5: (potential, p 3.50e-9)
- PLAT: (validated, p 4.77e-4)
- NEO1: (potential, p 2.83e-8)
- KIAA1549 (KIAA1549): (potential, p 1.06e-8)
- CZIB: (potential, p 6.72e-4)
- NF2: (potential, p 5.60e-4)
- TUB: (potential, p 3.22e-4)
- NFYC: (potential, p 1.10e-6)
- LSM6: (potential, p 6.52e-6)
- ACADL: (validated, p 6.02e-9)
- TTC39B: (potential, p 7.09e-6)
- SH3RF1: (validated, p 8.55e-8)
- PARG (poly(ADP-ribose) glycohydrolase): (potential, p 4.76e-4)
- NARS2: (potential, p 6.47e-5)
- CDC42SE2 (CDC42 small effector 2): (potential, p 5.50e-8)
- IFIH1: (potential, p 2.65e-8)
- SOWAHB: (validated, p 5.88e-15)
- TNPO2: (potential, p 1.66e-4)
- MACC1 (MET transcriptional regulator MACC1): (validated, p 2.59e-8)
- PLA2G12B: (potential, p 1.36e-4)
- EDEM3 (ER degradation enhancing alpha-mannosidase like protein 3): (potential, p 5.78e-4)
- UCHL5: (potential, p 4.55e-5)
- USO1: (potential, p 3.23e-8)
- RCOR3: (potential, p 8.47e-4)
- NUBPL: (potential, p 4.12e-7)
- TMT1A: (validated, p 1.16e-11)
- BMP6: (potential, p 7.51e-7)
- BTN3A2: (potential, p 3.15e-4)
- PPP4R3B: (potential, p 2.95e-8)
- KIF16B: (validated, p 4.53e-7)
- ELN: (validated, p 2.77e-4)
- YPEL1: (potential, p 1.52e-6)
- ERLIN2: (potential, p 2.43e-8)
- SLC35F5: (potential, p 1.85e-5)
- EXOC2: (potential, p 1.11e-5)
- SLC35B4: (potential, p 1.74e-5)
- FMO5: (potential, p 3.67e-4)
- CFL2: (potential, p 9.97e-6)
- UTP20: (potential, p 1.28e-4)
- CYB5R4: (potential, p 6.65e-7)
- RAB7A: (potential, p 1.82e-4)
- NAA20: (potential, p 1.30e-4)
- TMEM229B (transmembrane protein 229B): (potential, p 5.64e-4)
- DCLRE1A: (potential, p 1.07e-5)
- VPS8: (validated, p 8.99e-4)
- C2orf69: (potential, p 1.24e-4)
- DYRK2: (potential, p 1.27e-5)
- CLIC5: (potential, p 8.40e-8)
- PLD1: (potential, p 1.66e-4)
- TBC1D9: (potential, p 2.16e-7)
- FAM187A: (potential, p 4.85e-5)
- RALGAPB: (potential, p 2.26e-5)
- DMAC2: (validated, p 8.64e-8)
- MPND: (potential, p 7.56e-4)
- GTF2E1: (potential, p 6.25e-4)
- LRP4: (validated, p 2.64e-6)
- CD226 (CD226 molecule): (potential, p 1.08e-4)
- TBC1D23: (potential, p 1.27e-7)
- CHST7: (potential, p 2.09e-4)
- GJB1: (validated, p 1.76e-9)
- MOB4: (potential, p 1.29e-5)
- EXOC3L2: (validated, p 4.97e-9)
- RRP1B: (potential, p 1.71e-4)
- CA12: (potential, p 1.12e-4)
- ABHD10: (potential, p 1.05e-6)
- PDE2A: (validated, p 2.91e-8)
- LONRF3: (validated, p 1.03e-5)
- PANK2: (potential, p 4.15e-5)
- TCF7L2: (validated, p 9.23e-8)
- GID4: (validated, p 6.69e-5)
- NDUFAF4: (potential, p 1.39e-4)
- LILRB5: (potential, p 3.29e-4)
- INTS12: (potential, p 1.85e-6)
- BLNK: (potential, p 4.34e-5)
- TADA3 (transcriptional adaptor 3): (potential, p 8.67e-4)
- FANCG: (potential, p 1.17e-5)
- SLC25A11: (potential, p 7.26e-9)
- MRFAP1: (validated, p 1.48e-6)
- PPIL3: (potential, p 4.53e-4)
- KLHL20: (potential, p 2.80e-5)
- GTF3C4: (potential, p 3.75e-7)
- SEMA6A (semaphorin 6A): (validated, p 1.03e-4)
- FBXL17: (validated, p 1.97e-9)
- SLC16A9: (potential, p 3.21e-8)
- MAPK9: (potential, p 1.53e-7)
- C18orf32: (potential, p 2.16e-4)
- C4orf33: (potential, p 2.23e-7)
- GALNT15: (potential, p 3.32e-8)
- PPP3CC: (validated, p 6.65e-4)
- HNRNPR: (potential, p 1.96e-6)
- PREX1: (potential, p 2.09e-6)
- UXS1: (potential, p 4.95e-4)
- NDC1: (potential, p 7.35e-5)
- NAPRT: (potential, p 8.67e-6)
- USP30: (potential, p 1.40e-5)
- BHMT: (validated, p 3.94e-8)
- UBE2E1: (potential, p 3.71e-5)
- PLXNB2: (potential, p 1.72e-5)
- CDC42EP4: (potential, p 9.34e-4)
- MAPK8IP1: (potential, p 6.59e-8)
- ZNF280D: (validated, p 7.14e-8)
- TTC22 (tetratricopeptide repeat domain 22): (potential, p 1.48e-5)
- PLPP1: (validated, p 3.17e-11)
- DNAJC25: (potential, p 5.73e-5)
- TSPYL5: (potential, p 6.02e-4)
- CBFB: (potential, p 5.81e-5)
- DNAJC19 (DnaJ heat shock protein family (Hsp40) member C19): (potential, p 6.90e-4)
- SASH1: (validated, p 2.09e-9)
- FNBP1L: (potential, p 4.51e-9)
- SPRTN: (potential, p 4.87e-4)
- OTULINL: (potential, p 5.55e-7)
- SKAP2: (potential, p 6.32e-4)
- KGD4: (potential, p 2.98e-9)
- RINT1: (potential, p 1.43e-6)
- SVIL: (validated, p 1.58e-5)
- POLR3GL: (potential, p 9.18e-4)
- GDI1: (potential, p 1.89e-4)
- MYLK: (potential, p 2.06e-6)
- ZSCAN2: (validated, p 3.20e-5)
- PCK1: (validated, p 4.39e-8)
- NFE2L1: (potential, p 1.42e-5)
- GIGYF2: (validated, p 1.68e-7)
- YWHAZ (tyrosine 3-monooxygenase/tryptophan 5-monooxygenase activation protein zeta): (potential, p 3.10e-4)
- FBXO48: (potential, p 2.64e-4)
- FANCM: (potential, p 8.72e-4)
- AUH: (validated, p 7.22e-15)
- FARSA (phenylalanyl-tRNA synthetase subunit alpha): (potential, p 2.62e-4)
- ARHGEF17: (validated, p 7.72e-4)
- CUL2: (potential, p 3.30e-6)
- MORN4: (potential, p 3.73e-4)
- AHCYL2: (validated, p 3.57e-4)
- HDDC2: (potential, p 1.03e-4)
- CEP68: (validated, p 1.05e-8)
- CCT8: (potential, p 3.08e-4)
- CDC14B: (validated, p 1.92e-9)
- CERKL: (potential, p 3.65e-5)
- PGBD5: (potential, p 3.00e-5)
- UBE2V2: (potential, p 1.64e-4)
- TMEM87A: (potential, p 1.54e-4)
- ZNF69: (potential, p 9.40e-5)
- THRB: (validated, p 1.53e-10)
- NCKIPSD: (validated, p 8.93e-5)
- TYW2: (potential, p 8.65e-6)
- CPT2: (potential, p 8.96e-12)
- GCLM: (potential, p 1.34e-4)
- TM7SF2: (potential, p 3.34e-5)
- ARHGEF18: (potential, p 2.29e-5)
- AFMID: (potential, p 1.73e-4)
- ASPG: (validated, p 1.96e-4)
- LETMD1: (validated, p 4.61e-10)
- NRXN3: (potential, p 2.18e-5)
- RAB40C: (potential, p 2.62e-4)
- OPA3: (validated, p 1.80e-6)
- ABCB4: (potential, p 2.60e-5)
- CHMP5: (potential, p 2.58e-9)
- TMEM176B: (potential, p 4.95e-6)
- PHACTR2: (validated, p 9.94e-7)
- TRMT5: (potential, p 1.27e-5)
- MATR3 (matrin 3): (validated, p 1.20e-9); (potential, p 1.14e-4)
- RETSAT: (potential, p 1.19e-10)
- AKR7A3: (potential, p 5.06e-7)
- ARL6: (potential, p 1.48e-7)
- SON: (potential, p 8.30e-5)
- CFAP36: (potential, p 2.19e-4)
- ZC3H14: (potential, p 1.63e-4)
- TMEM161B: (potential, p 2.54e-5)
- ANXA5 (annexin A5): (potential, p 6.92e-4)
- MKKS: (potential, p 2.30e-10)
- GUCA2B: (potential, p 9.37e-4)
- SNX15: (potential, p 7.67e-8)
- SDHAF4: (potential, p 5.17e-4)
- PRSS8: (potential, p 2.24e-6)
- SYNJ2BP: (validated, p 3.76e-9)
- INPP5A (inositol polyphosphate-5-phosphatase A): (validated, p 3.75e-8)
- MARS2: (potential, p 9.34e-5)
- CDS1: (validated, p 2.39e-12)
- SETDB1: (potential, p 9.39e-6)
- DDX19B: (potential, p 8.26e-8)
- ARFGEF1: (potential, p 5.62e-7)
- NATD1: (validated, p 1.54e-5)
- MFSD8 (major facilitator superfamily domain containing 8): (potential, p 3.55e-11)
- ZNF845: (potential, p 3.45e-7)
- KIAA0825: (potential, p 6.99e-9)
- UFD1: (potential, p 6.91e-4)
- POU3F3: (validated, p 1.90e-4)
- SLC36A4: (potential, p 2.86e-7)
- ADIRF: (validated, p 3.11e-5)
- DNAJC8: (potential, p 2.63e-9)
- KIF20B: (potential, p 1.26e-4)
- TMEM140: (potential, p 6.73e-6)
- PITPNC1: (validated, p 3.24e-8)
- MEF2C: (validated, p 2.47e-5)
- CCNC (cyclin C): (potential, p 1.12e-5)
- NDUFC2-KCTD14: (potential, p 1.77e-4)
- PREPL: (validated, p 4.60e-9)
- SP1: (potential, p 3.54e-5)
- PDHB: (potential, p 5.19e-7)
- TFB2M: (potential, p 1.06e-4)
- STAT2: (potential, p 1.60e-6)
- PCDHA10 (protocadherin alpha 10): (potential, p 1.08e-4)
- UPB1: (validated, p 2.43e-6)
- METTL14: (validated, p 6.57e-8)
- CALM3: (potential, p 1.78e-6)
- KTI12: (potential, p 3.68e-4)
- TRNT1: (potential, p 1.08e-5)
- CAVIN2: (potential, p 4.16e-11)
- NCEH1: (potential, p 7.38e-6)
- HIP1R: (validated, p 8.67e-6)
- ARHGEF9: (potential, p 6.64e-8)
- PGA4 (pepsinogen A4): (potential, p 1.43e-4)
- PIK3C2A: (validated, p 3.04e-7)
- ETAA1: (potential, p 3.31e-4)
- TCP11L1: (potential, p 3.91e-6)
- NTMT1: (potential, p 1.22e-4)
- CFLAR: (potential, p 9.32e-4)
- DIRAS2: (validated, p 4.53e-7)
- CPPED1: (potential, p 3.84e-9)
- PPP4R1: (potential, p 1.23e-5)
- MCMBP: (potential, p 1.29e-4)
- ZNF415: (potential, p 5.09e-4)
- RUBCN (rubicon autophagy regulator): (potential, p 6.20e-4)
- ARCN1: (potential, p 1.12e-4)
- SMARCAL1: (potential, p 6.24e-4)
- ZNF697: (validated, p 5.24e-8)
- PPCS (phosphopantothenoylcysteine synthetase): (potential, p 5.22e-5)
- GPC6: (potential, p 2.67e-5)
- MAGIX: (potential, p 1.22e-6)
- MRPL50: (validated, p 6.30e-10)
- DAO: (potential, p 1.16e-7)
- TTLL11: (validated, p 9.77e-8)
- ILK: (potential, p 2.25e-7)
- RCOR1: (potential, p 1.44e-5)
- PPM1B: (potential, p 1.96e-4)
- PFKP: (potential, p 1.09e-6)
- NAXD: (potential, p 7.34e-4)
- RANBP10: (potential, p 1.96e-4)
- SUZ12: (potential, p 2.25e-5)
- HYI: (potential, p 9.65e-5)
- MED30: (potential, p 1.63e-4)
- VTI1A: (potential, p 2.35e-5)
- MRPS30 (mitochondrial ribosomal protein S30): (potential, p 9.82e-7)
- ZNF33B: (validated, p 1.49e-8)
- TAF9: (potential, p 9.21e-6)
- PLAAT3: (potential, p 5.58e-5)
- FAM20C: (potential, p 1.27e-4)
- LGALS2: (validated, p 1.85e-10)
- CASD1: (potential, p 1.66e-5)
- F2RL3: (validated, p 4.41e-8)
- JAG1: (validated, p 1.07e-6)
- GOLGA2: (potential, p 4.33e-4)
- UBAC1: (potential, p 1.06e-5)
- AIDA: (potential, p 7.46e-5)
- SSH2: (potential, p 1.53e-4)
- SHPK (sedoheptulokinase): (validated, p 1.97e-4)
- FUBP3: (potential, p 1.39e-6)
- ARPC4-TTLL3: (potential, p 6.81e-4)
- SAMM50: (potential, p 1.40e-11)
- SCHIP1: (potential, p 6.16e-6)
- TAL2: (potential, p 2.41e-11)
- GNL3L: (potential, p 4.07e-4)
- GALK2: (potential, p 3.04e-8)
- AKAP13: (validated, p 4.06e-5)
- SBNO1: (potential, p 2.02e-4)
- MRPL43: (potential, p 1.79e-4)
- BTG1: (potential, p 9.25e-6)
- RBM18: (potential, p 1.26e-7)
- GUCY1B1: (validated, p 4.35e-4)
- TM2D2: (potential, p 3.02e-6)
- IBTK: (potential, p 5.42e-7)
- HMG20A: (potential, p 1.90e-5)
- BET1L: (potential, p 3.23e-5)
- NOL8: (potential, p 5.33e-6)
- AGGF1: (potential, p 1.88e-7)
- HUWE1: (potential, p 2.08e-5)
- NCK1: (potential, p 6.99e-5)
- NEDD8: (potential, p 5.90e-6)
- RFX7: (potential, p 6.19e-4)
- FEZ2: (potential, p 2.05e-6)
- NEDD4L: (potential, p 1.60e-7)
- YIPF6: (potential, p 1.58e-5)
- PDE1B: (potential, p 5.40e-5)
- BMI1: (potential, p 8.77e-8)
- RCHY1: (validated, p 2.04e-7)
- CLCN5: (validated, p 1.11e-10)
- BNIP3L (BCL2 interacting protein 3 like): (potential, p 8.46e-8)
- ELP3: (validated, p 5.54e-6)
- SYS1: (potential, p 1.22e-5)
- KIF12 (kinesin family member 12): (potential, p 3.83e-5)
- NEDD1: (potential, p 1.14e-5)
- ENOSF1: (validated, p 3.54e-5)
- ZFP62 (ZFP62 zinc finger protein): (potential, p 1.46e-5)
- ADCY8: (potential, p 7.23e-4)
- MED18: (potential, p 5.63e-4)
- RPH3AL: (potential, p 1.22e-4)
- MRPL30: (potential, p 1.38e-7)
- BSPRY: (validated, p 1.34e-9)
- ITM2A: (potential, p 2.00e-5)
- DIXDC1: (potential, p 1.93e-6)
- SLFN5: (potential, p 7.34e-4)
- TLE3: (potential, p 8.32e-4)
- NCK2: (validated, p 6.22e-5)
- PAQR5: (validated, p 1.88e-13)
- KIF9: (validated, p 1.79e-4)
- FTO: (potential, p 9.43e-6)
- ENPP3: (potential, p 1.57e-7)
- RIGI: (potential, p 1.20e-4)
- MAGEE1: (potential, p 4.58e-6)
- ABO: (potential, p 6.28e-4)
- TSPAN18: (validated, p 1.11e-7)
- CDHR5: (validated, p 1.59e-5)
- PRR14: (potential, p 2.15e-4)
- PECR: (potential, p 4.58e-9)
- C15orf40: (potential, p 2.20e-5)
- MIS18BP1: (potential, p 2.61e-5)
- APBA3: (potential, p 4.94e-4)
- HIVEP2: (validated, p 3.80e-5)
- GNPTAB: (potential, p 3.36e-5)
- ZNF184 (zinc finger protein 184): (validated, p 1.99e-7)
- DLAT: (potential, p 2.14e-10)
- ACTN4: (potential, p 7.31e-9)
- PURA: (validated, p 5.14e-10)
- REV1: (validated, p 3.39e-6)
- PCBP2: (validated, p 2.50e-7)
- CD200 (CD200 molecule): (potential, p 1.29e-4)
- EGLN1 (egl-9 family hypoxia inducible factor 1): (potential, p 8.41e-8)
- ZNF772: (validated, p 3.17e-7)
- SLC35F1: (validated, p 7.52e-5)
- RALA: (potential, p 2.01e-5)
- PIK3R1: (potential, p 5.75e-6)
- OLA1: (potential, p 7.43e-5)
- BLOC1S2: (potential, p 2.31e-4)
- SLC25A14: (potential, p 2.86e-8)
- RBM48: (validated, p 7.79e-4)
- MID2: (validated, p 3.85e-10)
- CLOCK: (validated, p 2.78e-5)
- EPSTI1: (potential, p 2.12e-4)
- VSIR: (potential, p 6.86e-5)
- MACO1: (validated, p 7.18e-7)
- ST7: (potential, p 2.23e-6)
- RSPRY1: (potential, p 1.77e-6)
- ANGPTL4: (potential, p 6.02e-5)
- MFAP3: (potential, p 1.26e-6)
- FUCA2: (potential, p 2.26e-4)
- PCDH12: (validated, p 2.30e-7)
- GLYR1: (potential, p 2.59e-6)
- CEP57: (potential, p 2.03e-6)
- G6PC1: (validated, p 1.75e-10)
- HNRNPA0: (validated, p 1.47e-6)
- SWT1: (validated, p 8.00e-8)
- ACO2: (validated, p 8.29e-13)
- AQP7: (validated, p 1.36e-4)
- EXO5: (validated, p 3.65e-6)
- TTC8: (potential, p 2.19e-4)
- KMT2C: (potential, p 1.62e-6)
- SLC35A4: (potential, p 2.42e-7)
- UBE2L6: (potential, p 1.83e-4)
- CBX5: (potential, p 1.58e-4)
- CUL1: (potential, p 1.25e-4)
- ZNF555: (potential, p 6.24e-7)
- CLN8: (potential, p 2.39e-6)
- PLIN2: (potential, p 3.60e-7)
- TSPAN31: (potential, p 3.52e-7)
- OSCP1: (potential, p 1.41e-8)
- LILRA1: (potential, p 6.40e-4)
- ZNF595: (validated, p 2.20e-4)
- TMCO1: (potential, p 2.84e-5)
- CHD8: (potential, p 6.04e-5)
- ELOVL7: (potential, p 1.36e-9)
- PTBP3: (potential, p 1.85e-6)
- PLCL2: (validated, p 4.24e-9)
- LOC128125822: (potential, p 1.01e-5)
- NCOA2 (nuclear receptor coactivator 2): (potential, p 8.56e-8)
- MAP2K5: (validated, p 3.83e-6)
- MBIP: (potential, p 3.09e-4)
- ALG11: (validated, p 3.46e-8)
- SMIM7: (potential, p 3.44e-8)
- MDM2: (potential, p 4.89e-5)
- FKTN: (potential, p 5.78e-7)
- FDX1: (potential, p 4.74e-8)
- RASGRP1: (validated, p 1.36e-4)
- SLC17A1: (validated, p 9.78e-6)
- ZNF652: (potential, p 1.05e-4)
- ZDHHC5: (potential, p 2.64e-7)
- PRXL2C (peroxiredoxin like 2C): (potential, p 2.36e-4)
- ULK2: (potential, p 6.64e-4)
- KIF13B: (potential, p 1.27e-10)
- PCNX3: (potential, p 1.52e-4)
- UPF2: (potential, p 2.33e-6)
- LMO4: (potential, p 8.23e-4)
- CCDC28A (coiled-coil domain containing 28A): (potential, p 1.75e-7)
- CDC37: (potential, p 9.84e-5)
- ABI2: (potential, p 9.19e-5)
- PIGH: (potential, p 1.88e-7)
- STXBP1: (validated, p 5.80e-6)
- GLB1L: (potential, p 5.97e-5)
- GANAB: (potential, p 1.24e-5)
- PPIL2: (potential, p 5.52e-7)
- PPP1R9A: (potential, p 5.93e-4)
- ATP6V0C: (potential, p 1.22e-4)
- ARMC8: (potential, p 1.60e-5)
- SH3BP5L: (potential, p 5.69e-4)
- ISOC1: (potential, p 1.14e-6)
- TSPAN33: (potential, p 9.32e-5)
- SPRED2: (potential, p 1.92e-5)
- ADO: (potential, p 3.67e-5)
- FTCD: (validated, p 2.22e-6)
- TBC1D19 (TBC1 domain family member 19): (validated, p 3.67e-10)
- EIF2AK1: (potential, p 3.16e-4)
- EBP: (potential, p 2.94e-4)
- ERMAP: (potential, p 3.62e-7)
- ATPAF1: (potential, p 9.43e-6)
- ZNF451: (potential, p 1.96e-4)
- SH2D3A (SH2 domain containing 3A): (potential, p 3.76e-5)
- CHURC1: (potential, p 3.08e-7)
- AP1AR: (validated, p 2.51e-10)
- FBXO33: (validated, p 2.72e-6)
- BHMT2: (potential, p 4.10e-4)
- SRSF5: (validated, p 2.20e-5)
- DYNC1I2 (dynein cytoplasmic 1 intermediate chain 2): (validated, p 1.92e-8)
- ID2: (potential, p 5.95e-8)
- SAV1: (validated, p 4.07e-7)
- DENND5A: (potential, p 3.38e-4)
- TOR1AIP1: (potential, p 7.59e-6)
- UTRN: (validated, p 4.36e-7)
- CCDC126 (coiled-coil domain containing 126): (potential, p 3.57e-5)
- ZXDC: (potential, p 1.12e-6)
- NEK1: (validated, p 8.57e-7)
- DBP: (potential, p 6.81e-5)
- FAM149B1: (potential, p 2.91e-7)
- DFFA: (validated, p 1.71e-6)
- JRKL (JRK like): (potential, p 6.84e-4)
- PTGR1: (potential, p 2.57e-6)
- POLR3F (RNA polymerase III subunit F): (potential, p 6.21e-4)
- CLASP2: (potential, p 5.78e-7)
- MYEF2: (validated, p 2.98e-7)
- PDCD6IP: (potential, p 2.88e-6)
- CCDC148: (potential, p 4.74e-4)
- FUCA1 (alpha-L-fucosidase 1): (validated, p 0.00e+0)
- GNPDA2 (glucosamine-6-phosphate deaminase 2): (validated, p 8.64e-7)
- CASKIN2: (validated, p 2.84e-8)
- PTGES2: (potential, p 2.02e-4)
- NLGN4X: (potential, p 3.82e-5)
- KDM3B: (validated, p 5.78e-7)
- SLC15A4: (potential, p 1.86e-6)
- RAB2A: (potential, p 2.77e-4)
- SDCBP2: (validated, p 9.36e-5)
- AQP4: (potential, p 3.94e-7)
- NIPAL3: (potential, p 3.66e-9)
- ATF7: (validated, p 2.80e-5)
- B3GALNT1: (validated, p 5.12e-7)
- ITGA9: (potential, p 6.21e-6)
- ZNF518B: (potential, p 1.14e-5)
- DNAJB9: (potential, p 1.44e-10)
- EIF2S1: (potential, p 8.64e-7)
- TFDP1 (transcription factor Dp-1): (potential, p 2.22e-6)
- C1QTNF9B: (potential, p 3.66e-4)
- ELAC2: (potential, p 9.26e-4)
- ZNFX1: (potential, p 1.50e-4)
- RCBTB1: (potential, p 4.07e-5)
- SLC39A8: (potential, p 1.08e-6)
- PLD3: (potential, p 1.14e-5)
- BEND5: (potential, p 8.82e-6)
- NBN: (potential, p 2.17e-4)
- ZMYND12: (potential, p 1.40e-5)
- APPL1: (potential, p 4.28e-7)
- FBL (fibrillarin rRNA 2'-O-methyltransferase): (potential, p 7.09e-4)
- DHRS4: (potential, p 2.86e-6)
- UNC45A: (potential, p 1.32e-7)
- IDS: (potential, p 3.39e-5)
- DNAJB2: (potential, p 4.25e-4)
- NFXL1 (nuclear transcription factor, X-box binding like 1): (potential, p 2.20e-4)
- NICN1: (validated, p 3.51e-4)
- NAA30: (validated, p 4.27e-7)
- ANG: (validated, p 3.36e-5)
- PTCH1: (potential, p 4.44e-7)
- DPP7: (potential, p 1.16e-4)
- AKR1C2 (aldo-keto reductase family 1 member C2): (potential, p 7.86e-6)
- GNGT2: (potential, p 3.30e-4)
- TMEM37 (transmembrane protein 37): (validated, p 7.25e-10)
- TMED5: (potential, p 2.85e-7)
- ECSIT: (potential, p 6.46e-11)
- MRPL16: (potential, p 9.03e-5)
- TUG1: (potential, p 7.04e-4)
- NDFIP1: (potential, p 4.56e-10)
- AP1S2: (potential, p 6.64e-4)
- CNNM3: (validated, p 5.18e-9)
- ASCC3: (potential, p 5.33e-6)
- SZRD1: (potential, p 4.42e-4)
- PRDX2 (peroxiredoxin 2): (validated, p 7.87e-7)
- GTF2H3: (potential, p 8.93e-4)
- MID1: (validated, p 1.73e-5)
- BCLAF1: (potential, p 6.86e-6)
- VMA12: (potential, p 1.77e-4)
- UBXN11: (potential, p 3.04e-4)
- TOR1B: (potential, p 3.59e-4)
- TMEM185A: (potential, p 3.44e-4)
- TASOR2 (transcription activation suppressor family member 2): (potential, p 4.91e-4)
- TTC38: (potential, p 6.18e-7)
- SLC25A44: (potential, p 2.28e-5)
- ACSL3: (potential, p 2.11e-6)
- PLG: (potential, p 5.22e-8)
- ARL5B: (potential, p 8.96e-5)
- FAM20B: (potential, p 2.39e-4)
- DDX18: (potential, p 5.66e-6)
- MMUT: (validated, p 1.90e-10)
- USP37: (potential, p 7.46e-4)
- KIF1C: (validated, p 4.54e-9)
- PCBP1: (potential, p 1.48e-9)
- ARFIP1: (validated, p 7.21e-9)
- RPUSD4: (potential, p 1.66e-6)
- NSD1: (potential, p 3.52e-5)
- C5orf15: (potential, p 1.03e-4)
- GET1: (potential, p 3.28e-7)
- ZNF780A: (potential, p 5.16e-4)
- DNAJC1: (potential, p 1.15e-7)
- RCSD1: (potential, p 5.41e-5)
- NUP58: (potential, p 7.29e-4)
- LIN52: (validated, p 6.03e-5)
- MIA3: (potential, p 2.10e-4)
- PEF1: (potential, p 3.88e-6)
- STRN: (potential, p 7.55e-7)
- KDF1: (validated, p 5.34e-9)
- ARPP19: (potential, p 1.96e-8)
- IL6ST: (potential, p 3.47e-5)
- KBTBD3: (validated, p 1.65e-9)
- OAZ2: (validated, p 6.66e-7)
- BKGD: (validated, p 1.45e-11)
- IARS2: (potential, p 2.85e-6)
- TJP1: (validated, p 5.38e-5)
- SLC35D1: (potential, p 4.99e-4)
- PPAT: (potential, p 7.37e-5)
- ZBTB38: (potential, p 5.13e-5)
- CYB5R3 (cytochrome b5 reductase 3): (potential, p 3.11e-4)
- ASMTL: (potential, p 5.59e-6)
- PEX19: (potential, p 6.86e-5)
- AFG3L2 (AFG3 like matrix AAA peptidase subunit 2): (validated, p 2.24e-11)
- HMGCL: (validated, p 3.20e-6)
- GGA3: (potential, p 4.68e-4)
- YBEY (ybeY metalloendoribonuclease): (potential, p 6.69e-4)
- ATP1A1: (potential, p 3.15e-6)
- SEC11A: (potential, p 4.01e-7)
- C12orf43: (validated, p 3.00e-7)
- STX18: (potential, p 6.21e-6)
- WDR37: (potential, p 4.34e-4)
- EVC: (validated, p 4.86e-9)
- RBBP9: (potential, p 1.65e-6)
- OSBPL10: (potential, p 1.41e-5)
- RARS1: (potential, p 7.99e-6)
- PLEKHA3: (potential, p 4.90e-7)
- PTPRE: (potential, p 8.05e-4)
- REP15: (potential, p 1.85e-6)
- CAPN2: (potential, p 4.24e-6)
- BAG1: (validated, p 6.64e-12)
- RASA4: (potential, p 2.18e-4)
- HSPG2 (heparan sulfate proteoglycan 2): (potential, p 8.54e-8)
- SARM1: (potential, p 4.94e-5)
- GCC2: (potential, p 5.72e-6)
- ZNF689: (potential, p 5.49e-5)
- TSHZ1: (validated, p 2.70e-6)
- ARSJ: (potential, p 1.94e-4)
- IGBP1: (validated, p 3.38e-10)
- JHY: (potential, p 7.46e-4)
- CSNK1A1: (potential, p 5.21e-4)
- PELI1: (potential, p 1.70e-4)
- EXOC3L4: (potential, p 9.34e-6)
- DDAH1: (validated, p 1.08e-13)
- XAB2: (potential, p 1.29e-4)
- ALDH7A1: (potential, p 2.87e-12)
- ARHGAP31: (validated, p 1.17e-8)
- XPNPEP1: (potential, p 1.04e-4)
- CUL4B: (potential, p 1.11e-4)
- ADCY2: (potential, p 5.43e-5)
- CCP110: (validated, p 4.33e-5)
- MAP4K2: (potential, p 4.97e-5)
- CBLL1: (potential, p 3.79e-7)
- DDIT4L: (validated, p 4.28e-5)
- RETREG2 (reticulophagy regulator family member 2): (validated, p 2.81e-7)
- MOCS2: (potential, p 8.16e-14)
- WDR31: (validated, p 3.81e-8)
- CGN: (potential, p 2.92e-11)
- METTL13: (potential, p 4.06e-5)
- EIF4G3: (potential, p 3.31e-4)
- SLC33A1: (potential, p 8.08e-7)
- CLASP1: (potential, p 6.88e-5)
- FAM219B: (validated, p 5.95e-7)
- DR1: (potential, p 2.22e-6)
- GIMAP6: (validated, p 1.02e-8)
- TOPORS: (potential, p 9.68e-8)
- PNP: (validated, p 4.97e-6)
- THG1L: (validated, p 8.38e-5)
- EMC7: (potential, p 6.80e-4)
- HACD3: (potential, p 7.02e-6)
- CRMP1 (collapsin response mediator protein 1): (validated, p 2.07e-5)
- ZNF709: (validated, p 1.57e-5)
- GPHRB: (potential, p 5.72e-5)
- KANSL2: (potential, p 1.35e-4)
- CSDE1: (validated, p 5.14e-7)
- FBXO31: (potential, p 4.26e-6)
- MLX (MAX dimerization protein MLX): (potential, p 1.74e-7)
- ERMP1: (potential, p 1.09e-8)
- ACOX2: (validated, p 4.83e-8)
- VPS26C: (potential, p 2.04e-9)
- HERC2: (validated, p 3.33e-7)
- MICU2: (potential, p 8.30e-11)
- ATRIP (ATR interacting protein): (potential, p 6.03e-5)
- EIF4E3: (potential, p 1.31e-8)
- KRCC1: (potential, p 6.79e-4)
- ARAP2: (potential, p 6.88e-6)
- C1orf226: (potential, p 2.00e-5)
- BBOF1: (potential, p 4.29e-6)
- ZNG1A: (potential, p 2.37e-8)
- NOL7: (validated, p 7.78e-6)
- SIK3: (validated, p 7.27e-7)
- DYRK3: (potential, p 1.25e-5)
- ADA2: (potential, p 1.60e-5)
- MBNL2: (potential, p 2.41e-7)
- DIAPH1: (validated, p 9.37e-7)
- DZIP3: (potential, p 2.48e-7)
- YWHAE: (potential, p 1.27e-7)
- CRPPA: (validated, p 1.47e-8)
- TLK2: (potential, p 2.47e-4)
- ZNF597: (potential, p 8.04e-5)
- ATP6V1E1: (validated, p 2.52e-8)
- TRAK1: (potential, p 5.28e-4)
- CLDN10: (validated, p 4.74e-11)

Gene class: Favorable prognostic genes in Kidney Renal Clear Cell Carcinoma (TCGA)
